pteridine metabolic process (GO:0019889)
Drosophila melanogaster, FlyEnrichr library GO Biological Process GeneRIF Predicted zscore

Set type: genes predicted for the term from their co-expression with genes already linked to it

Genes (100):
ACC, Acsl, Adh, AkhR, Alas, Aldh, Amph, anchor, Arr2, bdl, betaTub97EF, bgm, Cds, CG6178, CLIP-190, cry, CrzR, Culd, D2hgdh, speck, daw, Desat1, Dif, DNaseII, dsb,
eas, Eno, fbl, Fbxl4, Fmo-2, fon, foxo, Gba1b, Gk1, glob1, Gnmt, Gpdh1, gzl, HDAC6, Idgf4, Idh, inaD, Indy, Iris, Irk2, jar, Lerp, Lip4, List, Lpin,
LpR1, Lsd-1, ltl, mAcon1, Marf, Men, Mfe2, mino, mlt, modSP, Mpc1, mxt, nec, Nep4, Nha2, ninaB, ninaC, ninaE, Oda, Pdfr, Pdh, Pdxk, per, Pfas, PGRP-LC,
PGRP-SD, Pink1, PKD, pug, pyd3, Rh5, Rim2, Shmt, SLC22A, smp-30, SPE, Spn42Da, Spn42Dd, stmA, svp, t, tim, Tps1, Treh, trp, tsl, v, wat, whd, wit
